GO term: GDP-Man:Man(3)GlcNAc(2)-PP-Dol alpha-1,2-mannosyltransferase activity
Species: Xenopus tropicalis
Database: Gene Ontology annotations
Description: Catalysis of the reaction: an alpha-D-Man-(1->3)-[alpha-D-Man-(1->6)]-beta-D-Man-(1->4)-beta-D-GlcNAc-(1->4)-alpha-D-GlcNAc-diphospho-di-trans,poly-cis-dolichol + 2 GDP-alpha-D-mannose = an alpha-D-Man-(1->2)-alpha-D-Man-(1->2)-alpha-D-Man-(1->3)-[alpha-D-Man-(1->6)]-beta-D-Man-(1->4)-beta-D-GlcNAc-(1->4)-alpha-D-GlcNAc-diphospho-di-trans,poly-cis-dolichol + 2 GDP + 2 H+.
Identifier: GO:0004377
Parent terms: is a alpha-1,2-mannosyltransferase activity; is a GlcNAc(2)-PP-Dol mannosyltransferase activity
Aspect: molecular function
Evidence codes: IBA biological aspect of ancestor; IEA electronic annotation; ISS sequence or structural similarity

Genes annotated directly (1):
- alg11 (ALG11, alpha-1,2-mannosyltransferase): enables, IEA; ISS; IBA
